# GOBP_INDOLE_CONTAINING_COMPOUND_BIOSYNTHETIC_PROCESS

Organism: Mus musculus
Source: MSigDB 2026.2.Mm, GO biological process

indole-containing compound biosynthetic process

Members (9):
- Aanat (arylalkylamine N-acetyltransferase)
- Asmt (acetylserotonin O-methyltransferase)
- Cyp2d22 (cytochrome P450, family 2, subfamily d, polypeptide 22)
- Cyp2d26 (cytochrome P450, family 2, subfamily d, polypeptide 26)
- Ddc (dopa decarboxylase)
- Fev (FEV transcription factor, ETS family member)
- Gch1 (GTP cyclohydrolase 1)
- Tph1 (tryptophan hydroxylase 1)
- Tph2 (tryptophan hydroxylase 2)

Exact source: GO:0042435
